Organism: Drosophila melanogaster
Source: Gene Ontology annotations
Aspect: cellular component
Evidence codes: IBA biological aspect of ancestor; IDA direct assay

Genes annotated directly (6):
- CG7611 (uncharacterized protein): part of, IDA PMID:32573431; IBA
- UbcE2H (Ubiquitin conjugating enzyme E2H): part of, IDA PMID:32573431
- Kaz (Katazuke): part of, IBA
- RanBPM (Ran-binding protein M): part of, IDA PMID:32573431; IBA
- muskelin (muskelin): part of, IDA PMID:32573431
- Sou (Souji): part of, IDA PMID:32573431; IBA

GO term: GID complex
A protein complex with ubiquitin ligase activity that, in Saccharomyces cerevisiae, is involved in proteasomal degradation of fructose-1,6-bisphosphatase (FBPase) and phosphoenolpyruvate carboxykinase during the transition from gluconeogenic to glycolytic growth conditions. It appears to play a broader role in cellular homeostasis and development in other species.
Identifier: GO:0034657
Synonyms: C-terminal to LisH complex; CTLH complex
Parent terms: is a ubiquitin ligase complex
